Organism: Homo sapiens
Source: Harmonizome

CYP24A1, CYP26A1, CYP26B1, CYP26C1, CYP27B1, CYP2R1 (Vitamins)
ACAT1, BDH1, HMGCL, HMGCS2, OXCT1 (Ketone body metabolism; The chemical reactions and pathways involving ketone body. (Gene Ontology, GO_1902224))
ARHGDIA, NGF, NGFR, RHOA (Axonal growth stimulation)
AKT2, PDE3B (PDE3B signalling)
AGXT, AGXT2, DAO, GRHPR, HAO1 (Glyoxylate metabolism; The chemical reactions and pathways involving glyoxylate, the anion of glyoxylic acid, HOC-COOH. (Gene Ontology, GO_0046487))
NGF, NTRK1 (TRKA activation by NGF)
HRH1, HRH2, HRH3, HRH4 (Histamine receptors)
SENP1, SENP2, SENP5, SUMO1, SUMO2, SUMO3 (SUMO is proteolytically processed)
BAX, BID (Activation, translocation and oligomerization of BAX)
CYSLTR1, CYSLTR2, GPR17, LTB4R, LTB4R2 (Leukotriene receptors)
SLC16A1, SLC16A3, SLC16A7, SLC16A8 (Proton-coupled monocarboxylate transport)
NGF, NGFR, SMPD2 (Ceramide signalling)
KCNK13 (Tandem pore domain halothane-inhibited K+ channel (THIK))
MCEE, MMAA, MMUT, PCCA, PCCB (Propionyl-CoA catabolism; The chemical reactions and pathways resulting in the breakdown of propionyl-CoA. (Gene Ontology, GO_1902859))
EIF2AK2 (Inhibition of PKR)
ACR (Acrosome Reaction; The discharge, by sperm, of a single, anterior secretory granule following the sperm's attachment to the zona pellucida surrounding the oocyte. The process begins with the fusion of the outer acrosomal membrane with the sperm plasma membrane and ends with the exocytosis of the acrosomal contents into the egg. (Gene Ontology, GO_0007340))
APOB, CALR, HSP90AA1, HSPH1, HYOU1, SCARF1 (Scavenging by Class F Receptors)
ADI1, APIP, ENOPH1, GOT1, MRI1, MTAP (Methionine salvage pathway; The generation of L-methionine (2-amino-4-(methylthio)butanoic acid) from methylthioadenosine. (Gene Ontology, GO_0019509))
SLC22A11, SLC22A12, SLC22A6, SLC22A7, SLC22A8 (Organic anion transport; The directed movement of organic anions into, out of or within a cell, or between cells, by means of some agent such as a transporter or pore. Organic anions are atoms or small molecules with a negative charge which contain carbon in covalent linkage. (Gene Ontology, GO_0015711))
FGFR1 (Signaling by FGFR1 amplification mutants)
LTF (Mtb iron assimilation by chelation)
NGF, NTRK1, STAT3 (Signalling to STAT3)
EIF4E, EIF4EBP1, MLST8, MTOR, RHEB, RPTOR (Release of eIF4E)
SLC26A1, SLC26A2, SLC26A3, SLC26A6, SLC26A7, SLC26A9 (Multifunctional anion exchangers)
SLC15A1, SLC15A2, SLC15A3, SLC15A4 (Proton/oligonucleotide cotransporters)

Collection: Reactome Pathways 2014
